chloroquine
Homo sapiens, DSigDB

Evidence: approved drug, ChEMBL activity

Targets (8):
- CYP1A2 (cytochrome P450 family 1 subfamily A member 2)
- CYP2C19 (cytochrome P450 family 2 subfamily C member 19)
- CYP2C9 (cytochrome P450 family 2 subfamily C member 9)
- CYP2D6 (cytochrome P450 family 2 subfamily D member 6 (gene/pseudogene))
- CYP3A4 (cytochrome P450 family 3 subfamily A member 4)
- EHMT2 (euchromatic histone lysine methyltransferase 2): Potency 25118.9 nM
- TLR7 (toll like receptor 7): Inhibition 0.0 Unspecified
- TLR9 (toll like receptor 9)
